TCTN2 (Homo sapiens): relations recorded in curated interaction databases

TCTN2 interacts with AAAS (IntAct/BioGRID) [PMID 26638075]; ABCA3 (IntAct/BioGRID) [PMID 28514442, 33961781]; ABHD12 (IntAct/BioGRID) [PMID 26638075]; ABHD14A (IntAct/BioGRID) [PMID 28514442, 33961781]; ACSL3 (IntAct/BioGRID) [PMID 26638075]; ADAMTS2 (IntAct/BioGRID) [PMID 28514442, 33961781]; ADGRE4P (BioGRID) [PMID 33961781]; ADIPOR1 (IntAct/BioGRID) [PMID 26638075]; ADIPOR2 (IntAct/BioGRID) [PMID 26638075]; AGK (IntAct/BioGRID) [PMID 26638075]; AGPAT1 (IntAct/BioGRID) [PMID 26638075]; ALDH3A2 (IntAct/BioGRID) [PMID 26638075]; ALG12 (IntAct/BioGRID) [PMID 28514442, 33961781]; ALG3 (IntAct/BioGRID) [PMID 26638075]; ALG9 (IntAct/BioGRID) [PMID 26638075, 28514442, 33961781]; ANO10 (IntAct/BioGRID) [PMID 26638075]; ANO6 (IntAct/BioGRID) [PMID 26638075]; APOL2 (IntAct/BioGRID) [PMID 26638075]; ARF5 (IntAct/BioGRID) [PMID 26638075]; ARHGAP1 (IntAct/BioGRID) [PMID 26638075]; ARL6IP5 (IntAct/BioGRID) [PMID 26638075]; ASIC1 (BioGRID) [PMID 33961781]; ASIC4 (BioGRID) [PMID 33961781]; ATP13A1 (IntAct/BioGRID) [PMID 26638075]; ATP1B3 (BioGRID) [PMID 26186194].
TCTN2 interacts with ATP2A2 (IntAct/BioGRID) [PMID 26638075]; ATP6AP1 (IntAct/BioGRID) [PMID 26638075]; ATP6AP2 (IntAct/BioGRID) [PMID 26638075]; ATP6V1F (IntAct/BioGRID) [PMID 26638075]; AUP1 (IntAct/BioGRID) [PMID 26638075]; B4GALNT1 (IntAct/BioGRID) [PMID 28514442, 33961781]; B4GALT1 (IntAct/BioGRID) [PMID 28514442, 33961781]; B9D1 (BioGRID) [PMID 33961781]; B9D2 (IntAct/BioGRID) [PMID 26638075, 33961781]; BACE2 (IntAct/BioGRID) [PMID 28514442, 33961781]; BCAP31 (IntAct/BioGRID) [PMID 26638075]; BET1 (IntAct/BioGRID) [PMID 26638075]; BNIP1 (IntAct/BioGRID) [PMID 26638075]; BPNT2 (IntAct/BioGRID) [PMID 28514442, 33961781]; BRD3 (BioGRID) [PMID 31753913]; BRI3BP (IntAct/BioGRID) [PMID 26638075]; BTNL8 (IntAct/BioGRID) [PMID 26186194, 28514442, 33961781]; C18orf32 (IntAct/BioGRID) [PMID 26638075]; C1QA (BioGRID) [PMID 33961781]; C1QBP (IntAct/BioGRID) [PMID 26638075]; CACNA1A (IntAct/BioGRID) [PMID 26638075]; CALR (IntAct/BioGRID) [PMID 27173435]; CAMLG (IntAct/BioGRID) [PMID 26638075]; CANX (IntAct/BioGRID) [PMID 26638075]; CC2D2A (BioGRID) [PMID 33961781].
TCTN2 interacts with CCDC115 (IntAct/BioGRID) [PMID 26638075]; CCDC47 (IntAct/BioGRID) [PMID 26638075]; CDKAL1 (IntAct/BioGRID) [PMID 26638075]; CERS2 (IntAct/BioGRID) [PMID 26638075]; CHMP7 (IntAct/BioGRID) [PMID 26638075]; CISD2 (IntAct/BioGRID) [PMID 26638075]; CKAP4 (IntAct/BioGRID) [PMID 26638075]; CLCC1 (IntAct/BioGRID) [PMID 26638075]; CLGN (IntAct/BioGRID) [PMID 26638075, 27173435, 33961781]; CLPTM1 (IntAct/BioGRID) [PMID 27173435]; CLPTM1L (IntAct/BioGRID) [PMID 26638075]; CLSTN3 (IntAct/BioGRID) [PMID 28514442, 33961781]; CNIH4 (IntAct/BioGRID) [PMID 26638075]; CNNM1 (IntAct/BioGRID) [PMID 28514442, 33961781]; CSGALNACT2 (IntAct/BioGRID) [PMID 28514442, 33961781]; CYB5R3 (IntAct/BioGRID) [PMID 26638075]; DAD1 (IntAct/BioGRID) [PMID 26638075]; DAG1 (IntAct/BioGRID) [PMID 28514442, 33961781]; DCBLD2 (IntAct/BioGRID) [PMID 28514442, 33961781]; DDOST (IntAct/BioGRID) [PMID 26638075]; DDRGK1 (IntAct/BioGRID) [PMID 26638075]; DDX47 (IntAct/BioGRID) [PMID 26638075]; DEFB109B (BioGRID) [PMID 33961781]; DEFB135 (BioGRID) [PMID 33961781]; DEPDC1B (IntAct/BioGRID) [PMID 26638075].
TCTN2 interacts with DGKE (IntAct/BioGRID) [PMID 26638075]; DHCR7 (IntAct/BioGRID) [PMID 26638075]; DHFR2 (IntAct/BioGRID) [PMID 28514442, 33961781]; DHRS7 (IntAct/BioGRID) [PMID 26638075]; DHRS7B (IntAct/BioGRID) [PMID 26638075]; DHX30 (IntAct/BioGRID) [PMID 26638075]; DIPK1A (BioGRID) [PMID 33961781]; DIPK1B (IntAct/BioGRID) [PMID 28514442]; DNAJA4 (IntAct/BioGRID) [PMID 28514442, 33961781]; DNAJB11 (IntAct/BioGRID) [PMID 26638075]; DNAJC1 (IntAct/BioGRID) [PMID 26638075]; DNAJC16 (IntAct/BioGRID) [PMID 26638075]; DOLPP1 (IntAct/BioGRID) [PMID 26638075]; DPY19L1 (IntAct/BioGRID) [PMID 28514442, 33961781]; EBP (IntAct/BioGRID) [PMID 26638075]; ELAVL1 (BioGRID) [PMID 19322201]; EMC1 (IntAct/BioGRID) [PMID 26638075]; EMC10 (IntAct/BioGRID) [PMID 26638075]; EMC2 (IntAct/BioGRID) [PMID 26638075]; EMC3 (IntAct/BioGRID) [PMID 26638075]; EMC4 (IntAct/BioGRID) [PMID 26638075]; EMC6 (IntAct/BioGRID) [PMID 26638075]; EMC7 (IntAct/BioGRID) [PMID 26638075]; EMC8 (IntAct/BioGRID) [PMID 26638075]; EMD (IntAct/BioGRID) [PMID 26638075].
TCTN2 interacts with ENTPD7 (IntAct/BioGRID) [PMID 28514442, 33961781]; EPHB4 (IntAct/BioGRID) [PMID 28514442, 33961781]; ESYT1 (IntAct/BioGRID) [PMID 26638075]; FADS2 (IntAct/BioGRID) [PMID 26638075]; FAF2 (IntAct/BioGRID) [PMID 26638075]; FBXO2 (BioGRID) [PMID 33961781]; FBXO6 (BioGRID) [PMID 22268729]; FKBP8 (IntAct/BioGRID) [PMID 26638075]; GALNT12 (IntAct/BioGRID) [PMID 28514442]; GALNT7 (IntAct/BioGRID) [PMID 28514442, 33961781]; GAS6 (IntAct/BioGRID) [PMID 28514442, 33961781]; GLB1L2 (IntAct/BioGRID) [PMID 28514442, 33961781]; GLRB (IntAct/BioGRID) [PMID 28514442, 33961781]; GOSR2 (IntAct/BioGRID) [PMID 26638075]; GPAT3 (IntAct/BioGRID) [PMID 26638075]; GPAT4 (IntAct/BioGRID) [PMID 26638075]; GPR89A (IntAct/BioGRID) [PMID 26638075]; GPR89B (BioGRID) [PMID 26638075]; GRID1 (IntAct/BioGRID) [PMID 28514442, 33961781]; HACD2 (IntAct/BioGRID) [PMID 26638075]; HACD3 (IntAct/BioGRID) [PMID 26638075]; HLA-A (IntAct/BioGRID) [PMID 28514442]; HLA-B (IntAct/BioGRID) [PMID 28514442, 33961781]; HLA-C (IntAct/BioGRID) [PMID 26186194, 28514442]; HLA-DMB (IntAct/BioGRID) [PMID 28514442, 33961781].
TCTN2 interacts with HLA-DQA1 (BioGRID) [PMID 33961781]; HLA-DRA (IntAct/BioGRID) [PMID 26186194, 28514442]; HLA-DRB1 (IntAct) [PMID 28514442]; HLA-E (IntAct/BioGRID) [PMID 26186194, 28514442, 33961781]; HM13 (IntAct/BioGRID) [PMID 26638075]; HMOX2 (IntAct/BioGRID) [PMID 26638075]; HSD17B12 (IntAct/BioGRID) [PMID 26638075]; HSP90B1 (IntAct/BioGRID) [PMID 26638075]; HSPA5 (IntAct/BioGRID) [PMID 26638075]; HYAL2 (IntAct/BioGRID) [PMID 28514442, 33961781]; HYOU1 (IntAct/BioGRID) [PMID 26638075]; IKBIP (IntAct/BioGRID) [PMID 26638075]; ITGAV (IntAct/BioGRID) [PMID 28514442]; ITGB1 (IntAct/BioGRID) [PMID 26638075]; ITPRIP (IntAct/BioGRID) [PMID 28514442, 33961781]; JAG2 (IntAct/BioGRID) [PMID 28514442, 33961781]; JAGN1 (IntAct/BioGRID) [PMID 26638075]; JMJD8 (IntAct/BioGRID) [PMID 28514442, 33961781]; JPH1 (IntAct/BioGRID) [PMID 26638075]; KCNJ8 (IntAct/BioGRID) [PMID 28514442, 33961781]; KLRC3 (BioGRID) [PMID 33961781]; KRTCAP2 (IntAct/BioGRID) [PMID 26638075]; LARGE2 (IntAct/BioGRID) [PMID 28514442]; LBR (IntAct/BioGRID) [PMID 26638075]; LEMD3 (IntAct/BioGRID) [PMID 26638075].
TCTN2 interacts with LMAN1 (IntAct/BioGRID) [PMID 26638075, 27173435]; LMBR1L (IntAct/BioGRID) [PMID 26638075]; LMF2 (IntAct/BioGRID) [PMID 26638075, 28514442, 33961781]; LNPK (IntAct/BioGRID) [PMID 26638075]; LPCAT3 (IntAct/BioGRID) [PMID 26638075]; LRIG1 (BioGRID) [PMID 33961781]; LRP12 (IntAct/BioGRID) [PMID 28514442, 33961781]; LRRC59 (IntAct/BioGRID) [PMID 26638075]; LY86 (BioGRID) [PMID 33961781]; LYPD6 (BioGRID) [PMID 26186194]; MAGT1 (IntAct/BioGRID) [PMID 26638075, 27173435]; MBOAT2 (IntAct/BioGRID) [PMID 26638075]; MBOAT7 (IntAct/BioGRID) [PMID 26638075]; MFSD10 (IntAct/BioGRID) [PMID 26638075]; MGAT1 (IntAct/BioGRID) [PMID 28514442, 33961781]; MGAT2 (BioGRID) [PMID 33961781]; MKS1 (IntAct/BioGRID) [PMID 26638075, 33961781]; MLEC (IntAct/BioGRID) [PMID 26638075]; MMGT1 (IntAct/BioGRID) [PMID 26638075]; MOGS (BioGRID) [PMID 33961781]; MR1 (IntAct/BioGRID) [PMID 28514442, 33961781]; MTCH1 (IntAct/BioGRID) [PMID 28514442, 33961781]; MTNAP1 (IntAct/BioGRID) [PMID 28514442]; NAAA (BioGRID) [PMID 26186194]; NCOA2 (IntAct/BioGRID) [PMID 26638075].
TCTN2 interacts with NDC1 (IntAct/BioGRID) [PMID 26638075]; NDUFA5 (IntAct/BioGRID) [PMID 26638075]; NDUFS8 (IntAct/BioGRID) [PMID 26638075]; NSDHL (IntAct/BioGRID) [PMID 26638075]; NUS1 (IntAct/BioGRID) [PMID 26638075, 28514442, 33961781]; NXPE3 (IntAct/BioGRID) [PMID 28514442, 33961781]; OPRM1 (IntAct/BioGRID) [PMID 28298427]; OSBPL8 (IntAct/BioGRID) [PMID 26638075]; PDIA4 (IntAct/BioGRID) [PMID 26638075]; PDIA6 (IntAct/BioGRID) [PMID 26638075]; PGAP1 (IntAct/BioGRID) [PMID 28514442, 33961781]; PGAP6 (IntAct/BioGRID) [PMID 28514442, 33961781]; PGRMC2 (IntAct/BioGRID) [PMID 26638075]; PIGB (IntAct/BioGRID) [PMID 28514442, 33961781]; PIGQ (IntAct/BioGRID) [PMID 28514442, 33961781]; PIGS (IntAct/BioGRID) [PMID 26638075]; PIGU (IntAct/BioGRID) [PMID 26638075]; PLD3 (IntAct/BioGRID) [PMID 26638075]; PLOD3 (IntAct/BioGRID) [PMID 26638075]; PLXNA1 (BioGRID) [PMID 33961781]; PLXNA2 (IntAct/BioGRID) [PMID 28514442, 33961781]; POMT1 (IntAct/BioGRID) [PMID 28514442, 33961781]; POMT2 (IntAct/BioGRID) [PMID 28514442, 33961781]; POR (IntAct/BioGRID) [PMID 26638075]; PRAF2 (IntAct/BioGRID) [PMID 26638075].
TCTN2 interacts with PREB (IntAct/BioGRID) [PMID 26638075]; PROS1 (IntAct/BioGRID) [PMID 28514442, 33961781]; PTDSS1 (IntAct/BioGRID) [PMID 26638075]; PTPN1 (IntAct/BioGRID) [PMID 26638075, 28514442, 33961781]; PTPN2 (IntAct/BioGRID) [PMID 26638075]; PTPRK (IntAct/BioGRID) [PMID 26186194, 28514442, 33961781]; RAB10 (IntAct/BioGRID) [PMID 26638075]; RAB1A (IntAct/BioGRID) [PMID 26638075]; RAB31 (IntAct/BioGRID) [PMID 26638075]; RAB7A (IntAct/BioGRID) [PMID 26638075]; RABL3 (IntAct/BioGRID) [PMID 26638075]; REEP2 (IntAct/BioGRID) [PMID 26638075]; RER1 (IntAct/BioGRID) [PMID 26638075]; RFT1 (IntAct/BioGRID) [PMID 26638075]; RHBDD2 (IntAct/BioGRID) [PMID 26638075]; RPN1 (IntAct/BioGRID) [PMID 26638075]; RPN2 (IntAct/BioGRID) [PMID 26638075, 33961781]; RTN3 (IntAct/BioGRID) [PMID 26638075]; RUSF1 (IntAct/BioGRID) [PMID 26638075]; SCD (IntAct/BioGRID) [PMID 26638075]; SCD5 (IntAct/BioGRID) [PMID 26638075]; SDF2L1 (IntAct/BioGRID) [PMID 27173435]; SEC11A (IntAct/BioGRID) [PMID 26638075]; SEC11C (IntAct/BioGRID) [PMID 26638075]; SEC22B (IntAct/BioGRID) [PMID 26638075].
TCTN2 interacts with SEC62 (IntAct/BioGRID) [PMID 26638075]; SEC63 (IntAct/BioGRID) [PMID 26638075]; SGCB (IntAct/BioGRID) [PMID 28514442, 33961781]; SGPL1 (IntAct/BioGRID) [PMID 26638075]; SGPP1 (BioGRID) [PMID 33961781]; SLC33A1 (IntAct/BioGRID) [PMID 26638075]; SLC39A7 (IntAct/BioGRID) [PMID 26638075]; SLC44A5 (BioGRID) [PMID 33961781]; SLC47A1 (IntAct/BioGRID) [PMID 28514442, 33961781]; SLC9A1 (IntAct/BioGRID) [PMID 28514442, 33961781]; SLITRK5 (BioGRID) [PMID 33961781]; SLMAP (IntAct/BioGRID) [PMID 28514442, 33961781]; SNAP47 (IntAct/BioGRID) [PMID 26638075]; SNX19 (IntAct/BioGRID) [PMID 26638075]; SOAT1 (IntAct/BioGRID) [PMID 26638075]; SPCS1 (IntAct/BioGRID) [PMID 26638075]; SPCS2 (IntAct/BioGRID) [PMID 26638075, 28514442, 33961781]; SPCS3 (IntAct/BioGRID) [PMID 26638075]; SPSB4 (BioGRID) [PMID 33961781]; SRPRA (IntAct/BioGRID) [PMID 26638075]; SRPRB (IntAct/BioGRID) [PMID 26638075]; SSR3 (IntAct/BioGRID) [PMID 26638075]; ST8SIA4 (IntAct/BioGRID) [PMID 28514442, 33961781]; STIM1 (IntAct/BioGRID) [PMID 26638075]; STT3B (IntAct/BioGRID) [PMID 26638075, 27173435].
TCTN2 interacts with STX5 (IntAct/BioGRID) [PMID 26638075]; SURF4 (IntAct/BioGRID) [PMID 26638075]; TAFA2 (BioGRID) [PMID 33961781]; TAFA4 (IntAct/BioGRID) [PMID 28514442]; TAP2 (IntAct/BioGRID) [PMID 26638075]; TBL2 (IntAct/BioGRID) [PMID 26638075]; TCTN1 (IntAct/BioGRID) [PMID 27173435, 28514442, 33961781]; TCTN3 (IntAct/BioGRID) [PMID 27173435, 33961781]; TECR (IntAct/BioGRID) [PMID 26638075]; TEX264 (IntAct/BioGRID) [PMID 26638075]; TLCD1 (IntAct/BioGRID) [PMID 26638075]; TLCD2 (IntAct/BioGRID) [PMID 26638075]; TMCO1 (IntAct/BioGRID) [PMID 26638075]; TMED3 (BioGRID) [PMID 33961781]; TMEM109 (IntAct/BioGRID) [PMID 26638075]; TMEM120B (IntAct/BioGRID) [PMID 26638075]; TMEM131L (BioGRID) [PMID 33961781]; TMEM161A (IntAct/BioGRID) [PMID 26638075]; TMEM199 (IntAct/BioGRID) [PMID 26638075]; TMEM209 (IntAct/BioGRID) [PMID 26638075]; TMEM214 (IntAct/BioGRID) [PMID 26638075]; TMEM219 (IntAct/BioGRID) [PMID 28514442]; TMEM222 (IntAct/BioGRID) [PMID 26638075]; TMEM230 (IntAct/BioGRID) [PMID 26638075]; TMEM231 (IntAct/BioGRID) [PMID 26186194, 27173435, 28514442, 33961781].
TCTN2 interacts with TMEM35B (IntAct/BioGRID) [PMID 26638075]; TMEM38B (IntAct/BioGRID) [PMID 26638075]; TMEM39A (IntAct/BioGRID) [PMID 28514442, 33961781]; TMEM43 (IntAct/BioGRID) [PMID 26638075]; TMEM67 (IntAct/BioGRID) [PMID 28514442, 33961781]; TMPO (IntAct/BioGRID) [PMID 26638075]; TMX1 (IntAct/BioGRID) [PMID 26638075]; TMX3 (IntAct/BioGRID) [PMID 26638075]; TOR1AIP1 (IntAct/BioGRID) [PMID 26638075]; TP53I11 (IntAct/BioGRID) [PMID 26638075]; TPST2 (IntAct/BioGRID) [PMID 28514442, 33961781]; TRIM13 (IntAct/BioGRID) [PMID 26638075]; UBE2J1 (IntAct/BioGRID) [PMID 26638075]; UBE3D (BioGRID) [PMID 33961781]; UBXN4 (IntAct/BioGRID) [PMID 26638075]; VAMP2 (IntAct/BioGRID) [PMID 26638075]; VAMP3 (IntAct/BioGRID) [PMID 26638075]; VAPA (IntAct/BioGRID) [PMID 26638075]; VAPB (IntAct/BioGRID) [PMID 26638075]; VEZT (IntAct/BioGRID) [PMID 26638075]; VKORC1L1 (IntAct/BioGRID) [PMID 26638075]; VMA21 (IntAct/BioGRID) [PMID 26638075]; VMP1 (IntAct/BioGRID) [PMID 26638075]; VRK2 (IntAct/BioGRID) [PMID 26638075]; WDR41 (IntAct/BioGRID) [PMID 26638075].
TCTN2 interacts with WLS (IntAct/BioGRID) [PMID 26638075]; WNT5A (IntAct/BioGRID) [PMID 28514442, 33961781]; YKT6 (IntAct/BioGRID) [PMID 26638075]; ZMPSTE24 (IntAct/BioGRID) [PMID 26638075].
TCTN2 is in a complex with AHI1 (IntAct) [PMID 14681455, 22179047, 28401750, 32726168]; B9D1 (IntAct) [PMID 14681455, 22179047, 28401750, 32726168]; B9D2 (IntAct) [PMID 14681455, 22179047, 28401750, 32726168]; CC2D2A (IntAct) [PMID 14681455, 22179047, 28401750, 32726168]; MKS1 (IntAct) [PMID 14681455, 22179047, 28401750, 32726168]; TCTN1 (IntAct) [PMID 14681455, 22179047, 28401750, 32726168]; TCTN3 (IntAct) [PMID 14681455, 22179047, 28401750, 32726168]; TMEM107 (IntAct) [PMID 14681455, 22179047, 28401750, 32726168]; TMEM17 (IntAct) [PMID 14681455, 22179047, 28401750, 32726168]; TMEM216 (IntAct) [PMID 14681455, 22179047, 28401750, 32726168]; TMEM231 (IntAct) [PMID 14681455, 22179047, 28401750, 32726168]; TMEM237 (IntAct) [PMID 14681455, 22179047, 28401750, 32726168]; TMEM67 (IntAct) [PMID 14681455, 22179047, 28401750, 32726168].